GO term: negative regulation of receptor recycling
Species: Rattus norvegicus
Database: Gene Ontology annotations
Description: Any process that stops, prevents, or reduces the rate of receptor recycling.
Identifier: GO:0001920
Synonyms: down regulation of receptor recycling; down-regulation of receptor recycling; downregulation of receptor recycling
Parent terms: is a regulation of receptor recycling; is a negative regulation of macromolecule metabolic process; is a negative regulation of signaling
Regulates: negatively regulates receptor recycling
Aspect: biological process
Evidence codes: IBA biological aspect of ancestor; IEA electronic annotation; ISO sequence orthology

Genes annotated directly (5):
- Ap1ar (adaptor-related protein complex 1 associated regulatory protein): involved in, IEA; ISO
- Ldlr (low density lipoprotein receptor): involved in, ISO
- Optn (optineurin): involved in, ISO
- Trat1 (T cell receptor associated transmembrane adaptor 1): acts upstream of or within, ISO | involved in, IBA
- Pcsk9 (proprotein convertase subtilisin/kexin type 9): involved in, IEA; ISO
